# clubfoot

Organism: Homo sapiens
Source: Alliance of Genome Resources disease annotations
Evidence codes: IAGP association of genotype and phenotype; IEA electronic annotation

A bone development disease where one or both are inclined inwards, axially rotated outwards, and pointing downwards with concomitant soft tissue abnormalities.

Associated genes (13):
- PITX1 (paired like homeodomain 1): implicated via orthology, IEA based on Pitx1 (Mmu) | implicated, IAGP
- GRIP1 (glutamate receptor interacting protein 1): implicated via orthology, IEA based on Grip1 (Mmu)
- WNT7A (Wnt family member 7A): implicated, IAGP
- RET (ret proto-oncogene): implicated via orthology, IEA based on Ret (Mmu)
- HOXD13 (homeobox D13): implicated, IAGP PMID:16331564
- FKBP8 (FKBP prolyl isomerase 8): implicated via orthology, IEA based on Fkbp8 (Mmu)
- CYP1A1 (cytochrome P450 family 1 subfamily A member 1): implicated, IAGP PMID:21254355
- FRAS1 (Fraser extracellular matrix complex subunit 1): implicated via orthology, IEA based on Fras1 (Mmu)
- TCIRG1 (T cell immune regulator 1, ATPase H+ transporting V0 subunit a3): implicated via orthology, IEA based on Tcirg1 (Mmu)
- HOXD12 (homeobox D12): implicated, IAGP PMID:16331564
- GLI3 (GLI family zinc finger 3): marker via orthology, IEA based on Gli3 (Rno)
- EIF4A3 (eukaryotic translation initiation factor 4A3): implicated, IAGP
- FLNB (filamin B): implicated, IAGP PMID:27395407

Further genes annotated to more specific terms (3):
DSE RBM10 PIEZO2

Identifier: DOID:11836
Synonyms: CCF; clubfeet; Congenital Clubfeet; Congenital Clubfoot; congenital clubfoot with or without deficiency of long bones and/or mirror-image polydactyly; congenital equinovarus
Parent terms: is a bone development disease; is a Talipes
Child terms with annotated genes: Ehlers-Danlos syndrome musculocontractural type 2 (1); distal arthrogryposis type 3 (1); TARP syndrome (1)
